# ATPase-coupled monoatomic cation transmembrane transporter activity

Organism: Canis lupus familiaris
Source: Gene Ontology annotations
Aspect: molecular function
Evidence codes: IEA electronic annotation

Enables the transfer of a solute or solutes from one side of a membrane to the other according to the reaction: ATP + H2O + cation(out) = ADP + phosphate + cation(in).

Genes annotated directly: enables, IEA (17):
- ATP13A3 (ATPase 13A3)
- ATP7B (ATPase copper transporting beta)
- ATP4A (ATPase H+/K+ transporting subunit alpha)
- ABCC8 (ATP binding cassette subfamily C member 8)
- ATP2B3 (ATPase plasma membrane Ca2+ transporting 3)
- ATP13A4 (ATPase 13A4)
- ATP1A3 (ATPase Na+/K+ transporting subunit alpha 3)
- ATP2B1 (ATPase plasma membrane Ca2+ transporting 1)
- ATP12A (ATPase H+/K+ transporting non-gastric alpha2 subunit)
- ATP13A2 (ATPase cation transporting 13A2)
- ATP1A2 (ATPase Na+/K+ transporting subunit alpha 2)
- ATP1A1 (ATPase Na+/K+ transporting subunit alpha 1)
- ATP13A5 (ATPase 13A5)
- ATP2B4 (ATPase plasma membrane Ca2+ transporting 4)
- ATP2B2 (ATPase plasma membrane Ca2+ transporting 2)
- ATP13A1 (ATPase 13A1)
- ATP7A (ATPase copper transporting alpha)

Further genes annotated to more specific terms (35):
- A0A8I3N6N7
- A0A8I3NAN5
- A0A8I3NXR6
- A0A8I3PBP9
- A0A8I3PF02
- A0A8I3PSX8
- ATP1B1 (ATPase Na+/K+ transporting subunit beta 1)
- ATP2A1 (ATPase sarcoplasmic/endoplasmic reticulum Ca2+ transporting 1)
- ATP2A2 (ATPase sarcoplasmic/endoplasmic reticulum Ca2+ transporting 2)
- ATP2A3 (ATPase sarcoplasmic/endoplasmic reticulum Ca2+ transporting 3)
- ATP2C1 (ATPase secretory pathway Ca2+ transporting 1)
- ATP2C2 (ATPase secretory pathway Ca2+ transporting 2)
- ATP6V0A1 (ATPase H+ transporting V0 subunit a1)
- ATP6V0A2 (ATPase H+ transporting V0 subunit a2)
- ATP6V0A4 (ATPase H+ transporting V0 subunit a4)
- ATP6V0B (ATPase H+ transporting V0 subunit b)
- ATP6V0C (ATPase H+ transporting V0 subunit c)
- ATP6V0D1 (ATPase H+ transporting V0 subunit d1)
- ATP6V0D2 (ATPase H+ transporting V0 subunit d2)
- ATP6V0E1 (ATPase H+ transporting V0 subunit e1)
- ATP6V1A (ATPase H+ transporting V1 subunit A)
- ATP6V1B1 (ATPase H+ transporting V1 subunit B1)
- ATP6V1B2 (ATPase H+ transporting V1 subunit B2)
- ATP6V1C1 (ATPase H+ transporting V1 subunit C1)
- ATP6V1C2 (ATPase H+ transporting V1 subunit C2)
- ATP6V1D (ATPase H+ transporting V1 subunit D)
- ATP6V1E1 (ATPase H+ transporting V1 subunit E1)
- ATP6V1E2 (ATPase H+ transporting V1 subunit E2)
- ATP6V1F (ATPase H+ transporting V1 subunit F)
- ATP6V1G1 (ATPase H+ transporting V1 subunit G1)
- ATP6V1G2 (ATPase H+ transporting V1 subunit G2)
- ATP6V1G3 (ATPase H+ transporting V1 subunit G3)
- ATP6V1H (ATPase H+ transporting V1 subunit H)
- LOC102152234 (V-type proton ATPase subunit e 1-like)
- TCIRG1 (T cell immune regulator 1, ATPase H+ transporting V0 subunit a3)

Identifier: GO:0019829
Synonyms: ATP-dependent cation transmembrane transporter activity; cation-transporting ATPase activity
Parent terms: is a monoatomic cation transmembrane transporter activity; is a active monoatomic ion transmembrane transporter activity; is a ATPase-coupled transmembrane transporter activity
Child terms with annotated genes: P-type calcium transporter activity (9); P-type proton-exporting transporter activity (2); P-type sodium transporter activity (6); P-type potassium transmembrane transporter activity (6); proton-transporting ATPase activity, rotational mechanism (29); P-type monovalent copper transporter activity (2)
